Organism: Saccharomyces cerevisiae S288C
Source: Saccharomyces Genome Database phenotype annotations

Genes whose perturbation gives this phenotype (3):
- ATR1 (borate transporter): null, classical genetics, intracellular boron levels are 21% higher than wild type after exposure to 50 mM boric acid for 1 hr PMID:19414602
- DUR3 (Dur3p): overexpression, classical genetics, slight increase in intracellular boron accumulation PMID:16923078
- BOR1 (Bor1p): null, classical genetics, 10% increase in intracellular boron accumulation PMID:16923078

Phenotype: chemical compound accumulation: increased (elemental boron)
Parent terms: is a chemical compound accumulation: increased
